Compound: pyrophosphate 2-
Species: Homo sapiens
Database: DSigDB
Evidence: Therapeutic Target Database

Inhibitor (4):
PGD, HPRT1, ANG, GMPS
